Huh-7
Homo sapiens, Enrichr library DepMap WG CRISPR Screens Broad CellLines 2019

Set type: genes whose CRISPR knockout reduces the fitness of a cancer cell line
Resource: https://depmap.org/

Genes (351):
PLCG1, SPTAN1, DNM1, CDC42SE1, ACLY, DPH2, CEP152, KIF22, CDK4, ATP5MG, TRIT1, KRTAP9-4, CAMLG, CALR, NDUFA9, RREB1, MRPL24, TRNP1, ARMC5, ARID1A, PPP1R14B, CLPB, PGCKA1, GABPB1, MAP1LC3B,
GATC, PI4KB, DPPA5, EXOC2, POLE3, NDUFS3, FNDC3B, BORCS8, TPM4, MRPL47, DPH1, MRPL46, GON4L, H2BC12, LPAR2, SLC1A5, GLRX3, CYFIP1, CARS2, NDUFS1, EEF1E1, HAX1, MTRFR, XYLT2, NEK2,
KCTD10, BRMS1, SCN2A, PTCD1, H2AC18, CEP68, KRTAP21-1, RNASEH1, ARMC6, IQCC, NDUFAF1, SYT12, NSD1, GEMIN2, MICOS13, PRPF39, ALG8, CEP97, SP2, UQCR10, SLC25A28, NDUFA5, MED31, DAXX, SCAF4,
NFE2L2, PSMD9, DPM3, CD5, CTXN1, UFSP2, RPUSD4, MECR, SSB, NDUFC2, MRPL58, CHTOP, SELENOI, CTNNB1, DERL2, DDX19B, AHCYL1, COQ7, LPCAT3, RBM4, EIF3J, COG7, ATP5PO, DDX39B, ALG6,
UBE2K, DNAJB1, DNAH1, DDN, TRIM71, ALG12, CDH5, DROSHA, TOP6BL, SUDS3, OVCA2, TAF4, MGAT1, IFNLR1, RBM33, PXN, MRPL51, COX10, NUP58, KMT2D, HROB, MRM2, PNISR, TSACC, NPIPA5,
ZACN, TMEM41B, MEIOC, CDK2AP2, NME6, POLG, VPS72, ARHGEF7, RASA4, MRPS28, MRPL37, FOXM1, COX11, STT3A, ATP5MC1, OR4N2, CABP4, PTMA, TRNAU1AP, TIPRL, RNH1, FOXD3, ACACA, DNAJA1, FTH1,
VPS54, RTN4RL2, TUBB4A, CARM1, CDK13, STRN3, FGFR4, RPL22L1, HHEX, NDUFB2, RHNO1, PDCD6IP, CLK2, TNS2, PTDSS1, HAPLN2, MCRS1, UBE2G1, H2BC3, DPM1, CCP110, OPA1, CLRN2, CENPP, MRPS30,
TFG, CCDC78, ARF1, DPY30, ANKRD11, UBE2G2, COXFA4, SERF2, MOGS, MRPS18C, ENSA, SOX10, MON2, WARS2, COQ6, CTDNEP1, ATMIN, LIN54, OSBP, CEBPA, COP1, DNMT1, CFAP97D1, SLC1A6, SMARCA4,
UBE2O, SLX4, DCAF6, LIN7C, ALX3, ABHD17A, PTAR1, FSAF1, EAF1, MTCH2, NR5A2, DAZAP1, NSMCE4A, CPAP, BOLA2, ALG9, PIP5K1A, MAP2K7, LLPH, MIB1, ANP32B, NDUFB7, CYP27B1, GTF3C3, SAP130,
KRTAP4-7, MAPRE1, GUCA2A, SP5, ZNF638, AKIRIN1, KRT18, COG6, SYVN1, SLC2A1, UBE4B, OR7G2, MEX3A, SLC39A10, MTRF1L, ZBTB7A, RAC3, TRIM37, RND1, SETD5, EIF4EBP1, OXSM, CEP295, KLB, GATB,
HES6, ZC3H11A, ZNF335, YJEFN3, TEFM, KRTDAP, ASF1B, E2F1, CCDC144NL, KRT6A, BTAF1, SCAF11, ATP5PB, TOMM70, SDF2L1, SCAF8, CIP2A, TAF3, NOA1, RAD1, DPPA2, TRMT61A, WRAP53, ZDHHC24, DOLPP1,
DPH5, TDP1, TUBD1, NDUFS8, JUND, DDRGK1, DMAC1, NFATC2IP, MYCBP, RBX1, CWC25, CSH2, LIN52, ZFR, KPNA2, NSUN4, SNRPA, NDUFAF7, ELP4, EGLN1, MYLK2, PARN, HSPA8, VPS52, CTAGE9,
GPI, GPHRA, B3GNT3, RRAGA, NDUFA10, BECN1, LINC02875, ZNF85, GCSH, STRA13, SGCE, TAF6L, VPS16, NUP50, ABT1, PLAAT5, ATP6V0D1, IBA57, OST4, GTF2F1, MCTP1, POLR1G, ATP23, ZNF593, DNAJB11,
TVP23C, CTDSPL2, COG5, XRCC1, DTD2, HS6ST1, SURF4, PGM5, PALB2, BMPR1A, ALG5, USP18, ARPC2, CHST10, CYB5R4, NUFIP1, RNASEH2A, UBE2C, TEPSIN, ODR4, DNAAF5, CDK5RAP3, CCDC12, CHD8, NPAS4,
GANAB
